# regulation of RNA splicing (GO:0043484)

Organism: Caenorhabditis elegans
Source: WormEnrichr library GO Biological Process GeneRIF
Set type: genes linked to the term through PubMed papers that mention both

Genes (42):
asd-1, asd-2, bir-1, cacn-1, cha-1, daf-2, ddx-23, egl-15, emb-4, exc-7, fox-1, frh-1, gld-1, his-3, hlh-8, hrde-1, ire-1, lin-35, mec-8, nlg-1, nono-1, prmt-5, prmt-7, prmt-9, ptb-1,
ric-3, rpb-2, rpl-8, sfa-1, sig-7, slo-1, sma-9, smg-8, stip-1, sup-12, syd-9, uaf-1, unc-17, unc-32, unc-55, unc-62, unc-75
